Disease: congenital dyserythropoietic anemia type IIIa
Species: Danio rerio
Database: Alliance of Genome Resources disease annotations
Description: A congenital dyserythropoietic anemia characterized by nonprogressive mild to moderate hemolytic anemia, macrocytosis in the peripheral blood, intravascular hemolysis, and giant multinucleated erythroblasts in the bone marrow and that has material basis in heterozygous mutation in the KIF23 gene on chromosome 15q23.
Identifier: DOID:0111399
Synonyms: anaemia with multinucleated erythroblasts; anemia with multinucleated erythroblasts; CDAN3A; CDA type 3A; hereditary benign erythroreticulosis
Parent terms: is a autosomal dominant disease; is a congenital dyserythropoietic anemia
Evidence codes: IEA electronic annotation

Associated genes (1):
- kif23 (kinesin family member 23): implicated via orthology, IEA based on KIF23 (Hsa), Kif23 (Mmu)
